# Schizencephaly

Organism: Homo sapiens
Source: Rat Genome Database disease ontology annotations
Evidence codes: EXP inferred from experiment; IAGP association of genotype and phenotype

Cortical malformations characterized by grey matter-lined cleft or cyst that extends from the EPENDYMA often to the PIA MATER outer surface. The grey matter that lines the cleft is often POLYMICROGYRIA. It is associated with developmental delay, motor disturbance and seizures. Some patients with schizencephaly have mutations in the EMX2, SIX3, or SHH genes.

Genes annotated directly (11):
- EMX2 (empty spiracles homeobox 2): EXP from CTD; IAGP from ClinVar; IAGP from OMIM
- SHH (sonic hedgehog signaling molecule): IAGP from ClinVar PMID:10556296; IAGP from ClinVar PMID:25741868
- COL4A1 (collagen type IV alpha 1 chain): EXP from CTD PMID:23225343; IAGP from ClinVar PMID:17078022; IAGP from ClinVar PMID:25741868
- EHMT1 (euchromatic histone lysine methyltransferase 1): IAGP from ClinVar PMID:25741868
- HIVEP2 (HIVEP zinc finger 2): IAGP from ClinVar PMID:25741868
- CREBBP (CREB binding lysine acetyltransferase): IAGP from ClinVar PMID:25741868
- SIX3 (SIX homeobox 3): EXP from CTD; IAGP from OMIM; IAGP from ClinVar PMID:25741868
- COL4A2 (collagen type IV alpha 2 chain): IAGP from ClinVar PMID:22209247
- TRIO (trio Rho guanine nucleotide exchange factor): IAGP from ClinVar PMID:25741868
- ATAD3A (ATPase family AAA domain containing 3A): IAGP from ClinVar
- INTS6 (integrator complex subunit 6): IAGP from ClinVar PMID:25741868

Identifier: DOID:9006637
Synonyms: EMX2-RELATED DISORDER; familial schizencephaly; Schizencephalic Cleft; schizencephalic clefts; Schizencephalic Cyst; schizencephalic cysts
Parent terms: is a complex cortical dysplasia with other brain malformations; is a Malformations of Cortical Development, Group III
